Organism: Xenopus tropicalis
Source: Alliance of Genome Resources disease annotations
Evidence codes: IEA electronic annotation

Associated genes (1):
- tgfbi (transforming growth factor beta induced): implicated via orthology, IEA based on TGFBI (Hsa)

Disease: Reis-Bucklers corneal dystrophy
An epithelial-stromal TGFBI dystrophy that is characterized by recurrent erosions and irregular geographic opacification located in the cornea, proteinaceous deposits in the anterior stroma and subepithelium, and progressive early vision loss, and has material basis in heterozygous mutation of transforming growth factor beta-induced gene located in chromosome 5q31.1, which encodes keratoepithelin. Abnormalities lead to increased protein deposition and disruption especially of Bowman's membrane of the cornea.
Identifier: DOID:0060453
Synonyms: anterior limiting membrane dystrophy type I; CDB1; CDRB; corneal dystrophy of Bowman layer, type 1; corneal dystrophy of Bowman layer, type I; corneal dystrophy, Reis-Bucklers type
Parent terms: is a epithelial-stromal TGFBI dystrophy
